# hsa04620 Toll like receptor signaling pathway

Organism: Homo sapiens
Source: miEAA, miRWalk Pathways mature

microRNAs (137):
hsa-let-7a-5p, hsa-let-7b-5p, hsa-let-7f-5p, hsa-let-7i, hsa-let-7i-5p, hsa-miR-1-3p, hsa-miR-101-3p, hsa-miR-103a-3p, hsa-miR-105-5p, hsa-miR-106b-5p, hsa-miR-10a-5p, hsa-miR-10b-5p, hsa-miR-122-5p, hsa-miR-1226-3p, hsa-miR-1226-5p, hsa-miR-124-3p, hsa-miR-125a-5p, hsa-miR-125b-5p, hsa-miR-126-3p, hsa-miR-128-3p, hsa-miR-1296-5p, hsa-miR-130b-3p, hsa-miR-132-3p, hsa-miR-133a-3p, hsa-miR-139-5p,
hsa-miR-140-3p, hsa-miR-141-3p, hsa-miR-142-3p, hsa-miR-143-3p, hsa-miR-145-5p, hsa-miR-146a-5p, hsa-miR-146b-5p, hsa-miR-148b-3p, hsa-miR-149-3p, hsa-miR-149-5p, hsa-miR-151a-3p, hsa-miR-155-5p, hsa-miR-15a-5p, hsa-miR-15b-5p, hsa-miR-16-5p, hsa-miR-17-5p, hsa-miR-181a-5p, hsa-miR-184, hsa-miR-185-5p, hsa-miR-186-5p, hsa-miR-18a-3p, hsa-miR-192-5p, hsa-miR-193b-3p, hsa-miR-194-5p, hsa-miR-195-5p,
hsa-miR-196a-5p, hsa-miR-199a-3p, hsa-miR-199a-5p, hsa-miR-19a-3p, hsa-miR-19b-1-5p, hsa-miR-19b-3p, hsa-miR-200a-3p, hsa-miR-200c-3p, hsa-miR-203a-3p, hsa-miR-204-5p, hsa-miR-20a-5p, hsa-miR-21-5p, hsa-miR-210-3p, hsa-miR-214-3p, hsa-miR-215-5p, hsa-miR-218-5p, hsa-miR-22-3p, hsa-miR-221-3p, hsa-miR-222-3p, hsa-miR-223-3p, hsa-miR-224-5p, hsa-miR-23b-3p, hsa-miR-24-3p, hsa-miR-25-3p, hsa-miR-26a-5p,
hsa-miR-26b-5p, hsa-miR-27a-3p, hsa-miR-27b-3p, hsa-miR-28-5p, hsa-miR-296-3p, hsa-miR-296-5p, hsa-miR-299-5p, hsa-miR-29a-3p, hsa-miR-29b-3p, hsa-miR-29c-3p, hsa-miR-302a-3p, hsa-miR-302b-3p, hsa-miR-302c-3p, hsa-miR-302d-3p, hsa-miR-30a-5p, hsa-miR-30c-5p, hsa-miR-30d-5p, hsa-miR-30e-3p, hsa-miR-30e-5p, hsa-miR-320a-3p, hsa-miR-320b, hsa-miR-324-5p, hsa-miR-328-3p, hsa-miR-330-5p, hsa-miR-331-3p,
hsa-miR-335-5p, hsa-miR-33a-5p, hsa-miR-342-3p, hsa-miR-346, hsa-miR-34a-5p, hsa-miR-365a-3p, hsa-miR-370-3p, hsa-miR-373-3p, hsa-miR-374b-5p, hsa-miR-375-3p, hsa-miR-376a-3p, hsa-miR-421, hsa-miR-423-3p, hsa-miR-424-5p, hsa-miR-425-5p, hsa-miR-451a, hsa-miR-483-5p, hsa-miR-484, hsa-miR-486-5p, hsa-miR-497-5p, hsa-miR-519d-3p, hsa-miR-615-3p, hsa-miR-652-3p, hsa-miR-7-5p, hsa-miR-708-5p,
hsa-miR-744-5p, hsa-miR-766-3p, hsa-miR-769-5p, hsa-miR-877-3p, hsa-miR-877-5p, hsa-miR-9-5p, hsa-miR-92a-3p, hsa-miR-92b-3p, hsa-miR-93-3p, hsa-miR-93-5p, hsa-miR-96-5p, hsa-miR-98-5p
